ZNF675 (zinc finger protein 675)
Homo sapiens, ChEA3 tissue library, other lower GI

Content: genes co-expressed with the factor in samples of this tissue

Co-expressed genes (300):
ZNF891, TPTE2P2, BCLAF3, CA5B, ZNF431, TEX9, ZNF44, ZNF43, TMEM209, HYCC2, ZNF470, USP8, ZNF493, ZNF529, ZNF605, ZNF813, ZNF546, NSUN3, ZNF197, EFCAB13, DENND6A, ODF2L, ATXN3, ZNF429, SCAF11,
ZNF268, ZNF816, ZNF141, CTDSPL2, PIAS2, PUS7L, EPB41L4A, DYNAP, ZNF37A, SLFN12L, MTAP, RP11-484L7.1, HOOK3, BDP1, ZNF765, ANKRD20A19P, WDR89, MRPL42, ZNF714, ZNF808, USP49, ZNF264, ZNF702P, METTL15, WRN,
ROCK1, LRP2BP, ZNF571, PGGT1B, SCAI, GTPBP10, FSD2, ZNF737, RAD17, ALG10B, PFN1P2, ZNF549, CCDC148, AGO3, TMF1, TAOK1, MDM4, HELB, KRABD5, NSD3, RCAN3, CTD-2245F17.3, INO80D, MPV17L, ZNF333,
CCT6A3P, RP11-255H23.2, RP11-1023L17.1, ATP5F1AP10, ZNF568, CCDC66, CCDC91, RP11-9J18.1, SHQ1, MTERF1, ZNF471, GPR137C, ZNF566, ZNF790, CREB1, LRIG2, CCSAP, CTD-2311M21.2, ZNF254, XX-CR54.1, HEATR3, POU5F2, ZNF595, WHAMMP3, ZNF708,
GVQW1, N4BP2L2, ZNF28, SLC38A6, HTRA4, ZNF441, TMOD3, TYW5, ZNF799, MDM2, ARIH1, ZNF280D, NPAP1, GGNBP1, VDAC1P8, ZNF736, RP11-526A4.1, CFAP69, FBXL13, ZNF480, CEP152, SEC22A, ZNF780B, SCN1A, IGFL4,
ORC2, RUFY3, ZNF615, TRIM13, RBM12B, CAPS2, ZNF812P, ZNF468, ASB4, CHMP1B2P, ARID4B, FAM47E, SMURF2, ANKEF1, ABRAXAS1, THUMPD3, SAMD3, RASGRP1, NVL, ZNF772, HAUS3, ZNF347, ZFP14, MMS22L, PAWR,
ZNF573, C5orf34, BICD1, NUP107, WHAMMP2, ZNF845, PEX1, E2F5, BMS1P22, RP11-313J2.1, ZNF432, XRCC2, AEBP2, DNAJB14, TMEM68, RRN3P1, SREK1, PHIP, DPY19L4, PLGLB1, CEP83, RBM41, TMEM260, FIRRM, MMAA,
RP5-1021I20.4, ZNF37BP, MYLK3, ARK2N, ZNF826P, KANSL1L, ZNF107, HERC4, RPS6KB1, ZNF345, ZNF257, KLRK1, UTS2B, PAPOLG, KLRA1P, AC000367.1, PDE6C, EVI5, ADCY10P1, ZNF680, FRRS1L, LCLAT1, MOB1A, NOX4, ZNF841,
KIAA0586, ATAD2B, ZNF678, ANGEL2, STXBP4, CFL1P1, FBXO22, KLHL8, RP11-453N18.1, ZNF440, ERCC8, ZNF100, ANKRD6, NAA15, KCNV1, CEP57L1, REST, CSPG4P12, MAP3K1, TPTEP1, TPH2, ZNF519, ZFYVE16, PCDHA10, ZNF383,
SYT16, USP6NL, CTD-2554C21.2, ZBTB37, ZNF782, ALG1L2, DPY19L2P2, CBR4, NEMF, STK31, HDX, NAALADL2, ZNF17, FZD3, RP11-271K11.5, ZNF525, ATP6AP1L, ZNF404, ANKRD26, KLRD1, MOSMO, SPICE1, CEP97, ZNF93, ZNF626,
DNAL1, ERCC4, DGKH, OSGEPL1, ZNF621, KLLN, ICE2, CCDC125, ZNF667, RP11-504P24.3, TEX35, ZNF780A, ALG11, ZNF260, SCART1, IFT70A, TMC2, ZNF788P, TRIM33, HACE1, LMLN, LECT2, ATOSA, AK9, ZSCAN30,
SLC25A16, ZNF551, IQCH, OBI1, NAPG, SYNJ2BP, AMN1, C21orf91, DCAF10, SFT2D2, SLC9A7, SNX18P3, PHC3, INTS6, TPRXL, GCC2, MCM9, SERPINA10, ZNF721, CRLF3, ANKRD18EP, GPATCH2L, ATRX, DHX57, ZNF596
